Organism: Drosophila melanogaster
Source: Gene Ontology annotations
Aspect: cellular component
Evidence codes: IBA biological aspect of ancestor; ISS sequence or structural similarity

Genes annotated directly (2):
- Ndc1 (Nuclear division cycle 1): part of, IBA
- Gp210 (Glycoprotein 210 kDa): part of, ISS

GO term: nuclear pore transmembrane ring
A subcomplex of the nuclear pore complex (NPC) that spans the nuclear membrane and anchors the NPC to the nuclear envelope. In S. cerevisiae, the transmembrane ring is composed of Pom152p, Pom34p, and Ndc1p. In vertebrates, it is composed of Gp210, Ndc1, and Pom121. Components are arranged in 8-fold symmetrical 'spokes' around the central transport channel. A single 'spoke', can be isolated and is sometime referred to as the Ndc1 complex.
Identifier: GO:0070762
Synonyms: NDC1 complex; NDC1 subcomplex
Parent terms: is a nuclear protein-containing complex; part of nuclear pore
